Relations of Homo sapiens AGAP1 in curated interaction databases, through Pathway Commons

AGAP1 interacts with AFDN (IntAct/BioGRID) [PMID 27173435]; AGAP3 (BioGRID) [PMID 35271311]; ANKRD34A (IntAct/BioGRID) [PMID 27173435]; AP3D1 (HPRD) [PMID 12967569]; AP3S1 (HPRD) [PMID 12967569]; AP3S2 (HPRD) [PMID 12967569]; APP (BioGRID) [PMID 21832049]; ARF1 (BioGRID) [PMID 16332543, 22453919]; ARF6 (BioGRID) [PMID 22453919, 34079125, 35844135]; ARL4C (BioGRID) [PMID 35844135]; CAMSAP2 (IntAct/BioGRID) [PMID 27173435]; CBY1 (IntAct/BioGRID) [PMID 27173435]; CCNF (BioGRID) [PMID 36114006]; CD6 (BioGRID) [PMID 33961781]; CDC25B (IntAct/BioGRID) [PMID 27173435]; CDC42 (BioGRID) [PMID 22453919]; CDH23 (BioGRID) [PMID 33961781]; CDK16 (IntAct/BioGRID) [PMID 27173435]; CGN (IntAct/BioGRID) [PMID 27173435]; CLNS1A (BioGRID) [PMID 35271311]; DCLK1 (IntAct/BioGRID) [PMID 27173435]; DENND1A (IntAct/BioGRID) [PMID 27173435]; DENND4C (IntAct/BioGRID) [PMID 27173435]; DEPDC1B (IntAct/BioGRID) [PMID 27173435]; DYRK1A (IntAct) [PMID 35914814].
AGAP1 interacts with EDC3 (IntAct/BioGRID) [PMID 27173435]; EIF4E2 (IntAct/BioGRID) [PMID 27173435]; EPB41L3 (BioGRID) [PMID 33961781]; EPHA7 (IntAct/BioGRID) [PMID 28514442, 33961781]; ESR1 (IntAct/BioGRID) [PMID 31527615]; FAM110A (IntAct/BioGRID) [PMID 27173435]; FAM110B (IntAct/BioGRID) [PMID 27173435]; FAM53C (IntAct/BioGRID) [PMID 27173435]; FLCN (IntAct/BioGRID) [PMID 28514442, 33961781]; GAB2 (IntAct/BioGRID) [PMID 27173435]; GIGYF1 (IntAct/BioGRID) [PMID 27173435]; GRB7 (IntAct/BioGRID) [PMID 21900206]; GUCY1A1 (BioGRID/HPRD) [PMID 15381706]; GUCY1B1 (HPRD) [PMID 15381706]; HDAC4 (IntAct/BioGRID) [PMID 27173435]; HNRNPL (BioGRID) [PMID 28611215]; HSCB (IntAct/BioGRID) [PMID 28380382]; KCTD3 (IntAct/BioGRID) [PMID 27173435]; KIF13B (IntAct/BioGRID) [PMID 27173435]; KIF1C (IntAct/BioGRID) [PMID 27173435]; KRAS (BioGRID) [PMID 34079125]; KSR1 (IntAct/BioGRID) [PMID 27173435]; LIMA1 (IntAct/BioGRID) [PMID 27173435]; LRFN1 (IntAct/BioGRID) [PMID 27173435]; LRRK2 (IntAct) [PMID 31046837].
AGAP1 interacts with LZTS2 (IntAct/BioGRID) [PMID 28514442, 33961781]; MAGI1 (IntAct/BioGRID) [PMID 27173435]; MAP3K21 (IntAct/BioGRID) [PMID 27173435]; MAPKAP1 (IntAct/BioGRID) [PMID 27173435]; MAPT (IntAct) [PMID 35063084]; MAST3 (IntAct/BioGRID) [PMID 27173435]; MELK (IntAct/BioGRID) [PMID 27173435]; MIER2 (IntAct/BioGRID) [PMID 26186194, 28514442, 33961781]; NADK (IntAct/BioGRID) [PMID 27173435]; NAV1 (IntAct/BioGRID) [PMID 27173435]; NCKAP5 (BioGRID) [PMID 33961781]; NF1 (IntAct/BioGRID) [PMID 27173435]; NRAS (BioGRID) [PMID 30639242]; NUBP1 (BioGRID) [PMID 33961781]; P4HA3 (IntAct/BioGRID) [PMID 28514442, 33961781]; PCDH20 (IntAct/BioGRID) [PMID 28514442, 33961781]; PCDHA10 (IntAct/BioGRID) [PMID 28514442]; PCDHA12 (IntAct/BioGRID) [PMID 28514442, 33961781]; PHLDB2 (IntAct/BioGRID) [PMID 27173435]; PLEKHA5 (IntAct/BioGRID) [PMID 27173435]; PLEKHA7 (IntAct/BioGRID) [PMID 27173435]; PPM1H (IntAct/BioGRID) [PMID 27173435]; PRKD2 (BioGRID) [PMID 30652415]; PRKN (BioGRID) [PMID 35509820]; PRPF4 (IntAct/BioGRID) [PMID 26496610].
AGAP1 interacts with RAB35 (BioGRID) [PMID 34079125]; RAB3IP (IntAct/BioGRID) [PMID 27173435]; RAC1 (BioGRID) [PMID 22453919]; RASAL2 (IntAct/BioGRID) [PMID 27173435]; RHOA (BioGRID) [PMID 22453919]; RSPH14 (IntAct/BioGRID) [PMID 32296183]; RTKN (IntAct/BioGRID) [PMID 27173435]; SH3BP4 (IntAct/BioGRID) [PMID 27173435]; SH3PXD2A (IntAct/BioGRID) [PMID 27173435]; SIPA1L1 (IntAct/BioGRID) [PMID 27173435]; SMN1 (IntAct/BioGRID) [PMID 21900206]; SMN2 (IntAct/BioGRID) [PMID 21900206]; SQSTM1 (BioGRID) [PMID 9564850]; SRC (BioGRID) [PMID 15381706]; SRGAP2 (IntAct/BioGRID) [PMID 27173435]; SRSF12 (IntAct/BioGRID) [PMID 27173435]; SYDE1 (IntAct/BioGRID) [PMID 27173435]; TANC1 (BioGRID) [PMID 35271311]; TANC2 (BioGRID) [PMID 33961781]; TBC1D25 (IntAct/BioGRID) [PMID 27173435]; TESK2 (IntAct/BioGRID) [PMID 27173435]; TIAM1 (IntAct/BioGRID) [PMID 27173435]; TK1 (IntAct/BioGRID) [PMID 21900206]; TRIM25 (BioGRID) [PMID 29117863]; TRIM52 (BioGRID) [PMID 33961781].
AGAP1 interacts with TRIM67 (BioGRID) [PMID 36215168]; USP21 (IntAct/BioGRID) [PMID 27173435]; VIRMA (BioGRID) [PMID 29507755]; WEE2-AS1 (BioGRID) [PMID 36168628]; XPO1 (BioGRID) [PMID 26673895]; YWHAB (IntAct/BioGRID) [PMID 28514442, 33961781]; YWHAE (BioGRID) [PMID 35271311]; YWHAG (IntAct/BioGRID) [PMID 28514442, 33961781]; YWHAH (IntAct/BioGRID) [PMID 28514442, 33961781]; YWHAQ (IntAct/BioGRID) [PMID 28514442, 33961781]; YWHAZ (BioGRID) [PMID 35271311]; ZBTB21 (IntAct/BioGRID) [PMID 27173435]; ZCCHC10 (BioGRID) [PMID 33961781]; ZNF534 (IntAct/BioGRID) [PMID 32296183]; ZNF638 (IntAct/BioGRID) [PMID 27173435]; ZNG1A (IntAct/BioGRID) [PMID 26186194, 28514442, 33961781]; ZNG1B (BioGRID) [PMID 33961781].